GO term: response to symbiont
Species: Mus musculus
Database: Gene Ontology annotations
Description: Any process that results in a change in state or activity of a cell or an organism (in terms of movement, secretion, enzyme production, gene expression, etc.) as a result of a stimulus from a symbiont, an organism living with an organism of a different species in close physical association. The symbiont is defined as the smaller of the organisms involved in a symbiotic interaction.
Identifier: GO:0009608
Parent terms: is a response to other organism
Child terms with annotated genes: response to symbiotic bacterium (7)
Aspect: biological process
Evidence codes: IEA electronic annotation; ISO sequence orthology

Genes annotated directly (2):
- Ugt2a2 (UDP glucuronosyltransferase 2 family, polypeptide A2): involved in, ISO
- Ugt2a1 (UDP glucuronosyltransferase 2 family, polypeptide A1): involved in, IEA; ISO

Further genes annotated to more specific terms (7):
Reg3g Slc22a21 Zp3r Gpx1 Slc22a5 Gpx2 C4bp
